Organism: Caenorhabditis elegans
Source: WormEnrichr library Anatomic Associations WormBase 2018
Set type: genes associated with an anatomical structure

Genes (31):
cam-1, deg-1, nmr-1, glr-2, pdfr-1, tol-1, glr-1, rig-1, cfi-1, grk-2, ace-2, unc-9, pdf-2, cho-1, unc-42, grld-1, lgc-35, kel-8, cank-26, magi-1, rig-5, ast-1, unc-7, add-1, unc-103,
inx-6, unc-8, gur-3, rab-6.1, unc-3, unc-17

Gene list: AVDL(WBbt:0003866)
